Organism: Canis lupus familiaris
Source: Gene Ontology annotations
Aspect: biological process
Evidence codes: IEA electronic annotation

Genes annotated directly (1):
- OXTR (oxytocin receptor): involved in, IEA

GO term: maternal process involved in parturition
A reproductive process occurring in the mother that results in birth.
Identifier: GO:0060137
Parent terms: is a multicellular organismal reproductive process; part of parturition
